Organism: Homo sapiens
Source: Enrichr library Tabula Sapiens
Set type: marker genes of a cell type
Resource: https://tabula-sapiens-portal.ds.czbiohub.org/

Genes (100):
ANXA1, B2M, BTG1, CCL4, EEF1A1, EEF1B2, EIF1, FAU, FTH1, FTL, H3-3B, HLA-A, HLA-B, HSP90AA1, IL7R, JUND, MT-ATP6, MT-CO1, MT-CO2, MT-CO3, MT-CYB, MT-ND1, MT-ND2, MT-ND3, MT-ND4,
NACA, PTMA, RPL10A, RPL11, RPL12, RPL13A, RPL14, RPL15, RPL18, RPL18A, RPL19, RPL21, RPL23A, RPL26, RPL27, RPL27A, RPL28, RPL29, RPL3, RPL30, RPL31, RPL32, RPL34, RPL35, RPL35A,
RPL36, RPL37, RPL37A, RPL38, RPL39, RPL41, RPL5, RPL6, RPL7A, RPL8, RPL9, RPLP0, RPLP1, RPLP2, RPS11, RPS13, RPS14, RPS15, RPS15A, RPS16, RPS18, RPS19, RPS2, RPS20, RPS21,
RPS23, RPS24, RPS25, RPS27, RPS27A, RPS28, RPS29, RPS3, RPS3A, RPS4X, RPS5, RPS6, RPS7, RPS8, RPS9, RPSA, SRGN, TMSB10, TMSB4X, TNFAIP3, TPT1, TSC22D3, UBA52, VIM, ZFP36L2

Gene set: Small Intestine-cd4-positive, Alpha-Beta T Cell
